Organism: Homo sapiens
Source: Enrichr library DisGeNET
Set type: genes associated with a disease
Resource: https://www.disgenet.org

Genes (9):
- GPRC5C (G protein-coupled receptor class C group 5 member C)
- TAAR1 (trace amine associated receptor 1)
- HTR1B (5-hydroxytryptamine receptor 1B)
- CNR1 (cannabinoid receptor 1)
- GPRC5D (G protein-coupled receptor class C group 5 member D)
- TNF (tumor necrosis factor)
- HTR7 (5-hydroxytryptamine receptor 7)
- TRPV1 (transient receptor potential cation channel subfamily V member 1)
- MAPK3 (mitogen-activated protein kinase 3)

Set: Induced hypothermia (finding)
